hsa-miR-152
Homo sapiens, Harmonizome dataset TargetScan Predicted Nonconserved microRNA Targets

Link: http://www.targetscan.org/cgi-bin/targetscan/vert_70/targetscan.cgi?mirg=hsa-miR-152
Set type: microRNA
Association: target gene-microRNA associations predicted using nonconserved miRNA seed sequences
Measurement: association by computational motif search

Genes (260):
CELSR1, CNTNAP3B, ATP4B, VSIG1, MMP10, SCN9A, VPS37A, CTSL, KCTD16, BCCIP, HPS5, MRGPRX3, HOPX, KRT76, IL15, FERRY3, DLEU7, ABHD12, ZNF445, PSMC2, RPL36A, MPL, CRISP1, FXR1, TMEM170A,
MCMDC2, TNFRSF6B, MRPL37, GLRX5, TUBE1, TMEM187, PPM1L, CDK14, VMP1, A4GNT, C2orf80, UBA6, KIF14, LAMB2, SNRPD1, ISM2, RPGRIP1L, PGRMC2, IKBIP, SLC5A7, ADGRE1, ZNF544, PKHD1, NUP133, STAP1,
AGBL2, CHCHD3, TAX1BP1, ZNF689, EMG1, LYSMD3, PAPSS2, LZTFL1, IRX4, VSIG10, GLIPR1, ZNF322P1, SYNC, TRIM59, MIGA2, KRTAP2-3, ASB4, CCKBR, CENPN, HAVCR2, EXOC4, IL23R, TNIP2, KRT85, OTULINL,
SIRT4, CLEC4D, BTAF1, RHD, ZNF594, ENTREP1, DUSP28, EPM2A, ANGPT2, HLA-C, ABHD15, USP51, PSMD9, CLCN6, UGT1A6, MRPL28, SLC15A4, PDS5A, UGT1A10, NCLN, PTGER2, NUDT12, WDR59, ABI3, CFL2,
FBXL9P, C8A, UGT1A1, UGT1A3, SF3A2, SMIM21, LURAP1, CLXN, PSMD1, LIPI, NXPE3, UGT1A7, UGT1A5, HCFC2, IL33R, EMP1, UGT1A9, UGT1A4, UGT1A8, STXBP1, ANXA4, CDK1, PNPLA2, COL10A1, TIMM23,
TMEM44, TBP, GUCY2C, GPR132, HLA-B, MAFF, RASA3, SYT6, DPH7, LALBA, TTLL12, SMIM18, RUFY2, MAML3, NPY1R, AKAP11, ZBTB1, IKBKB, ULBP1, TMEM97, BBS7, XPNPEP2, ZNF223, CENPU, SYCE3,
LINC02902, ZNF614, KCNN3, CNTNAP5, FAM234A, S100A7A, ENOPH1, ACSL3, NFE2L3, AK4, FZD6, GPM6A, KRTAP2-1, ETS1, FSIP1, FBXO48, PLXNA4, SCAMP4, PFAS, CAST, PKD2, L2HGDH, EPB41L3, SLC67A2, CHUK,
TRPM5, GABPB2, CFAP97, OPRM1, KAT7, CEP85L, AKTIP, CC2D2B, NMI, NME7, LDLR, MATN3, PABIR3, SLC24A3, TLCD5, LIPG, ZC3H13, LARP1B, LUC7L, ZNF778, TAC4, CPZ, ANGEL2, ALG13, LRPPRC,
CLASP2, TCF4, KRTAP4-5, CSNK1D, SPON2, PALS1, FAM149A, MUCL3, SLC7A2, LDOC1, AGO4, DPP4, GCA, FRG2C, SRA1, RBMS2, MCM3AP, XXYLT1, GBP3, OTC, DHX58, SLC26A4, GOLT1A, PRKG2, ZNF75A,
PIGS, UBR2, USP33, LCP2, CHRFAM7A, ASPH, PARPBP, WIPF3, RBFA, KIAA0586, RPS6KA5, METTL13, SGMS1, RAG1, ZDHHC6, PHEX, GNPNAT1, ORMDL1, STEAP4, MARF1, WDR19, TM7SF3, RAB40B, TMEM50B, PRR15,
NR1I2, ERBIN, TM6SF1, EPG5, RAB39B, NAP1L1, ENDOD1, GCH1, AP4E1, SUMF1
